positive regulation of sarcomere organization
Caenorhabditis elegans, Gene Ontology annotations

Any process that increases the rate, frequency or extent of myofibril assembly by organization of muscle actomyosin into sarcomeres. The sarcomere is the repeating unit of a myofibril in a muscle cell, composed of an array of overlapping thick and thin filaments between two adjacent Z discs.

Identifier: GO:0060298
Synonyms: positive regulation of sarcomere organisation
Parent terms: is a positive regulation of striated muscle cell differentiation; is a positive regulation of cytoskeleton organization; is a regulation of sarcomere organization; is a positive regulation of supramolecular fiber organization
Regulates: positively regulates sarcomere organization
Aspect: biological process
Evidence codes: IEA electronic annotation; IMP mutant phenotype

Genes annotated directly (12):
- cpna-1 (Copine family protein 1): involved in, IMP PMID:23283987
- pat-6 (Paralyzed arrest at two-fold protein 6): involved in, IMP PMID:22253611; IMP PMID:23283987
- unc-22 (Twitchin;non-specific serine/threonine protein kinase): involved in, IMP PMID:25851606; IEA
- unc-112 (Protein unc-112): involved in, IMP PMID:22253611
- pat-2 (Integrin alpha pat-2): involved in, IMP PMID:22253611
- unc-15 (Paramyosin): involved in, IMP PMID:27009202
- unc-97 (LIM domain-containing protein unc-97): involved in, IMP PMID:22253611
- pat-3 (Integrin beta pat-3): involved in, IMP PMID:22253611; IMP PMID:23283987
- unc-89 (Muscle M-line assembly protein unc-89): involved in, IEA
- pat-4 (Integrin-linked protein kinase homolog pat-4): involved in, IMP PMID:22253611; IMP PMID:23283987
- unc-52 (Basement membrane proteoglycan;Basement membrane-specific heparan sulfate proteoglycan core protein;Ig-like domain-containing protein): involved in, IMP PMID:22253611
- clp-1 (Calpain clp-1): involved in, IMP PMID:22253611
